# L-valine biosynthetic process

Organism: Candidozyma auris
Source: Gene Ontology annotations
Aspect: biological process
Evidence codes: IEA electronic annotation

The chemical reactions and pathways resulting in the formation of valine, 2-amino-3-methylbutanoic acid.

Genes annotated directly (3):
- B9J08_000013: acts upstream of or within, IEA
- B9J08_002453: acts upstream of or within, IEA
- B9J08_002629: acts upstream of or within, IEA

Identifier: GO:0009099
Synonyms: valine anabolism; valine biosynthesis; valine formation; valine synthesis
Parent terms: is a pyruvate family amino acid biosynthetic process; is a branched-chain amino acid biosynthetic process
